Transcription factor: HAP4 (transcription factor HAP4)
Species: Saccharomyces cerevisiae
Database: TFLink, small-scale evidence

Targets (63):
- ADH1 (alcohol dehydrogenase ADH1): array technology/partial DNA sequence identification by hybridization,reverse transcription pcr [Yeastract]; PMID 24170807, 29997610, 16880382, 21257817
- ALD6 (aldehyde dehydrogenase (NADP(+)) ALD6): array technology/partial DNA sequence identification by hybridization,reverse transcription pcr [Yeastract]; PMID 24170807, 20385592, 23810556, 29997610
- ASN1 (asparagine synthase (glutamine-hydrolyzing) 1): tag visualisation by enzyme assay [Yeastract]; PMID 8951815, 24170807
- ATP1 (F1F0 ATP synthase subunit alpha): chromatin immunoprecipitation array,reverse transcription pcr [Yeastract]; PMID 12399584, 26086550, 30227387, 15343339, 16709784, 24170807
- ATP16 (F1F0 ATP synthase subunit delta): array technology/partial DNA sequence identification by hybridization,chromatin immunoprecipitation array,reverse transcription pcr [Yeastract]; PMID 26086550, 15343339, 16880382, 17892474, 24170807
- ATP20 (F1F0 ATP synthase subunit g): array technology/partial DNA sequence identification by hybridization,chromatin immunoprecipitation array,reverse transcription pcr [Yeastract]; PMID 12399584, 30227387, 15343339, 16880382, 17892474, 24170807
- ATP6 (F1F0 ATP synthase subunit a): reverse transcription pcr [Yeastract]; PMID 30227387, 24170807
- CIT1 (citrate (Si)-synthase CIT1): array technology/partial DNA sequence identification by hybridization,chromatin immunoprecipitation assay,reverse transcription pcr,tag visualisation by enzyme assay [Yeastract]; PMID 28830930, 20385592, 26787838, 7984086, 24170807
- COB (cytochrome b): reverse transcription pcr [Yeastract]; PMID 30227387, 24170807
- COR1 (ubiquinol--cytochrome-c reductase subunit COR1): array technology/partial DNA sequence identification by hybridization,chromatin immunoprecipitation array,reverse transcription pcr [Yeastract]; PMID 12399584, 26086550, 15343339, 16709784, 17892474, 26787838 and 1 more
- COX1 (cytochrome c oxidase subunit 1): reverse transcription pcr [Yeastract]; PMID 26787838, 24170807
- COX12 (cytochrome c oxidase subunit VIb): array technology/partial DNA sequence identification by hybridization,chromatin immunoprecipitation array,reverse transcription pcr [Yeastract]; PMID 12399584, 26086550, 15343339, 20385592, 16880382, 24170807
- COX2 (cytochrome c oxidase subunit 2): reverse transcription pcr [Yeastract]; PMID 26787838, 24170807
- COX3 (cytochrome c oxidase subunit 3): reverse transcription pcr [Yeastract]; PMID 30227387, 26787838, 24170807
- COX4 (cytochrome c oxidase subunit IV): array technology/partial DNA sequence identification by hybridization,chromatin immunoprecipitation array,reverse transcription pcr [Yeastract]; PMID 2557058, 12399584, 30227387, 15343339, 16880382, 16709784 and 2 more
- COX5A (cytochrome c oxidase subunit Va): array technology/partial DNA sequence identification by hybridization,chromatin immunoprecipitation array,northern blot [Yeastract]; PMID 2847035, 12399584, 18045776, 15343339, 20385592, 16880382 and 3 more
- COX6 (cytochrome c oxidase subunit VI): array technology/partial DNA sequence identification by hybridization,chromatin immunoprecipitation array,reverse transcription pcr,tag visualisation by enzyme assay [Yeastract]; PMID 12399584, 26086550, 2540169, 15343339, 20385592, 16880382 and 4 more
- CYB2 (L-lactate dehydrogenase (cytochrome)): tag visualisation by enzyme assay [Yeastract]; PMID 10972830, 24170807
- CYC1 (cytochrome c isoform 1): array technology/partial DNA sequence identification by hybridization,electrophoretic mobility shift assay,northern blot,reverse transcription pcr,tag visualisation by enzyme assay,tag visualisation by luciferase assay,ultraviolet (uv) footprinting [Yeastract]; PMID 8195189, 2826015, 10788368, 16880382, 17892474, 18239271 and 5 more
- CYT1 (ubiquinol--cytochrome-c reductase catalytic subunit CYT1): array technology/partial DNA sequence identification by hybridization,chromatin immunoprecipitation array,reverse transcription pcr,tag visualisation by enzyme assay [Yeastract]; PMID 1316998, 12399584, 30227387, 15343339, 20385592, 17892474 and 2 more
- DLD1 (D-lactate dehydrogenase): tag visualisation by enzyme assay [Yeastract]; PMID 10628845, 24170807
- GAL2 (galactose permease GAL2): reverse transcription pcr [Yeastract]; PMID 24170807, 21257817
- GDH1 (glutamate dehydrogenase (NADP(+)) GDH1): array technology/partial DNA sequence identification by hybridization,tag visualisation by enzyme assay [Yeastract]; PMID 12054566, 8606156, 16880382, 24170807, 16522629
- GDH3 (glutamate dehydrogenase (NADP(+)) GDH3): array technology/partial DNA sequence identification by hybridization,tag visualisation by enzyme assay [Yeastract]; PMID 24170807, 15948967, 16880382
- GUT2 (glycerol-3-phosphate dehydrogenase): northern blot [Yeastract]; PMID 11142398, 24170807
- HAP4 (transcription factor HAP4): array technology/partial DNA sequence identification by hybridization,chromatin immunoprecipitation assay,reverse transcription pcr [Yeastract]; PMID 28830930, 16880382, 26787838, 24170807, 16522629
- HEM1 (5-aminolevulinate synthase): tag visualisation by enzyme assay [Yeastract]; PMID 3321068, 24170807
- HEM3 (hydroxymethylbilane synthase): tag visualisation by enzyme assay [Yeastract]; PMID 24170807, 1508149
- HSP104 (chaperone ATPase HSP104): reverse transcription pcr [Yeastract]; PMID 30227387, 24170807
- HSP26 (chaperone protein HSP26): array technology/partial DNA sequence identification by hybridization,reverse transcription pcr [Yeastract]; PMID 24170807, 30227387, 16522629, 16880382
- HSP42 (heat shock protein HSP42): reverse transcription pcr [Yeastract]; PMID 30227387, 24170807
- HXT6 (hexose transporter HXT6): array technology/partial DNA sequence identification by hybridization,reverse transcription pcr [Yeastract]; PMID 24170807, 23810556, 29997610
- ICL1 (isocitrate lyase 1): array technology/partial DNA sequence identification by hybridization,reverse transcription pcr [Yeastract]; PMID 24170807, 16522629, 21257817
- IDH1 (isocitrate dehydrogenase (NAD(+)) IDH1): array technology/partial DNA sequence identification by hybridization,reverse transcription pcr [Yeastract]; PMID 24170807, 26787838, 16880382
- JEN1 (monocarboxylate/H+ symporter): inferred by curator [Yeastract]; PMID 11810259, 24170807
- KGD1 (alpha-ketoglutarate dehydrogenase KGD1): array technology/partial DNA sequence identification by hybridization,tag visualisation by enzyme assay [Yeastract]; PMID 24170807, 16880382, 2503710
- KGD2 (dihydrolipoyl transsuccinylase): array technology/partial DNA sequence identification by hybridization,chromatin immunoprecipitation array,chromatin immunoprecipitation assay,tag visualisation by enzyme assay [Yeastract]; PMID 12399584, 28830930, 16880382, 17892474, 2115121, 24170807
- LSC1 (succinate--CoA ligase (GDP-forming) subunit alpha): reverse transcription pcr [Yeastract]; PMID 26787838, 24170807
- MAL12 (alpha-glucosidase MAL12): array technology/partial DNA sequence identification by hybridization,reverse transcription pcr [Yeastract]; PMID 24170807, 20832886, 16880382
- MTF1 (RNA polymerase specificity factor): reverse transcription pcr [Yeastract]; PMID 26787838, 24170807
- NUC1 (ribonuclease): reverse transcription pcr [Yeastract]; PMID 24170807, 29997610
- PET9 (ADP/ATP carrier protein PET9): chromatin immunoprecipitation array,tag visualisation by enzyme assay [Yeastract]; PMID 15343339, 7758459, 12399584, 24170807
- PTP1 (tyrosine protein phosphatase PTP1): tag visualisation by enzyme assay [Yeastract]; PMID 7900416, 24170807
- QCR2 (ubiquinol--cytochrome-c reductase subunit 2): array technology/partial DNA sequence identification by hybridization,chromatin immunoprecipitation array,northern blot,tag visualisation by enzyme assay [Yeastract]; PMID 12399584, 10788368, 15343339, 2167771, 16880382, 17892474 and 1 more
- QCR7 (ubiquinol--cytochrome-c reductase subunit 7): array technology/partial DNA sequence identification by hybridization,chromatin immunoprecipitation array,chromatin immunoprecipitation assay,northern blot,reverse transcription pcr [Yeastract]; PMID 28830930, 12399584, 10788368, 20832886, 15343339, 16880382 and 2 more
- QCR8 (ubiquinol--cytochrome-c reductase subunit 8): array technology/partial DNA sequence identification by hybridization,northern blot,reverse transcription pcr [Yeastract]; PMID 10788368, 20832886, 16880382, 17892474, 24170807
- RAP1 (DNA-binding transcription factor RAP1): reverse transcription pcr [Yeastract]; PMID 23727608, 24170807
- RPM2 (ribonuclease P): array technology/partial DNA sequence identification by hybridization,chromatin immunoprecipitation array,tag visualisation by enzyme assay [Yeastract]; PMID 12399584, 7900416, 15343339, 20385592, 24170807
- RPO41 (DNA-directed RNA polymerase): reverse transcription pcr [Yeastract]; PMID 26787838, 24170807
- RTG1 (Rtg1p): reverse transcription pcr [Yeastract]; PMID 26787838, 24170807
- SDH1 (succinate dehydrogenase flavoprotein subunit SDH1): array technology/partial DNA sequence identification by hybridization,chromatin immunoprecipitation array,quantitative reverse transcription pcr,reverse transcription pcr,tag visualisation by enzyme assay [Yeastract]; PMID 8195189, 28830930, 12399584, 7900416, 17892474, 24170807 and 1 more
- SDH3 (succinate dehydrogenase cytochrome b subunit SDH3): array technology/partial DNA sequence identification by hybridization,tag visualisation by enzyme assay [Yeastract]; PMID 17892474, 8195189, 24170807
- SDL1 (pseudo): array technology/partial DNA sequence identification by hybridization,chromatin immunoprecipitation array,quantitative reverse transcription pcr,reverse transcription pcr,tag visualisation by enzyme assay [Yeastract]; PMID 8195189, 28830930, 12399584, 7900416, 17892474, 24170807 and 1 more
- SOD2 (superoxide dismutase SOD2): array technology/partial DNA sequence identification by hybridization,tag visualisation by enzyme assay [Yeastract]; PMID 9108135, 16880382, 9044264, 24170807, 16522629
- SOR1 (L-iditol 2-dehydrogenase SOR1): array technology/partial DNA sequence identification by hybridization,chromatin immunoprecipitation array,quantitative reverse transcription pcr,reverse transcription pcr,tag visualisation by enzyme assay [Yeastract]; PMID 8195189, 28830930, 12399584, 7900416, 17892474, 24170807 and 1 more
- SSA1 (Hsp70 family ATPase SSA1): reverse transcription pcr [Yeastract]; PMID 30227387, 24170807
- STH1 (RSC chromatin remodeling complex ATPase subunit STH1): western blot [Yeastract]; PMID 24170807, 26086550
- SUC2 (beta-fructofuranosidase SUC2): reverse transcription pcr [Yeastract]; PMID 20832886, 24170807
- THI4 (thiamine thiazole synthase): array technology/partial DNA sequence identification by hybridization,reverse transcription pcr [Yeastract]; PMID 24170807, 16522629, 29997610
- THI5 (4-amino-5-hydroxymethyl-2-methylpyrimidine phosphate synthase): array technology/partial DNA sequence identification by hybridization,reverse transcription pcr [Yeastract]; PMID 24170807, 29997610, 16880382
- TSA2 (thioredoxin peroxidase TSA2): reverse transcription pcr [Yeastract]; PMID 12614847, 24170807
- TUF1 (translation elongation factor Tu): reverse transcription pcr [Yeastract]; PMID 23727608, 24170807
- UBI4 (ubiquitin): tag visualisation by enzyme assay [Yeastract]; PMID 9037103, 24170807
